Organism: Homo sapiens
Source: DisGeNET, curated associations
Class: Disease or Syndrome

Associated genes (14):
- FA2H (fatty acid 2-hydroxylase): score 0.57; GENOMICS_ENGLAND; 1 papers
- KIF5A (kinesin family member 5A): score 0.50; GENOMICS_ENGLAND; 1 papers
- CYP7B1 (cytochrome P450 family 7 subfamily B member 1): score 0.49; CTD; 1 papers
- ERLIN2 (ER lipid raft associated 2): score 0.43; GENOMICS_ENGLAND; 4 papers
- ATL1 (atlastin GTPase 1): score 0.40; GENOMICS_ENGLAND; 1 papers
- PNPLA6 (patatin like domain 6, lysophospholipase): score 0.39; CTD; 1 papers
- CYP2U1 (cytochrome P450 family 2 subfamily U member 1): score 0.35; GENOMICS_ENGLAND; 1 papers
- L1CAM (L1 cell adhesion molecule): score 0.34; GENOMICS_ENGLAND; 1 papers
- UBAP1 (ubiquitin associated protein 1): score 0.34; GENOMICS_ENGLAND; 1 papers
- DDHD1 (DDHD domain containing 1): score 0.33; GENOMICS_ENGLAND; 1 papers
- ERLIN1 (ER lipid raft associated 1): score 0.32; GENOMICS_ENGLAND; 1 papers
- ABCD1 (ATP binding cassette subfamily D member 1): score 0.31; GENOMICS_ENGLAND; 2 papers
- TECPR2 (tectonin beta-propeller repeat containing 2): score 0.31; CTD; 1 papers
- PQBP1 (polyglutamine binding protein 1): score 0.30; CTD; 1 papers

Disease: Spastic Paraplegia, Hereditary
UMLS: C0037773
